Arrhythmogenic Right Ventricular Cardiomyopathy(Homo sapiens)
Homo sapiens, Harmonizome dataset WikiPathways Pathways 2014

Link: http://www.wikipathways.org/instance/WP2118_r71265
Set type: pathway

Genes (74):
- CACNG2 (calcium voltage-gated channel auxiliary subunit gamma 2)
- ITGA11 (integrin subunit alpha 11)
- CACNB2 (calcium voltage-gated channel auxiliary subunit beta 2)
- ACTG1 (actin gamma 1)
- LAMA2 (laminin subunit alpha 2)
- CACNA2D4 (calcium voltage-gated channel auxiliary subunit alpha2delta 4)
- JUP (junction plakoglobin)
- ITGB4 (integrin subunit beta 4)
- DSP (desmoplakin)
- CACNA2D3 (calcium voltage-gated channel auxiliary subunit alpha2delta 3)
- CACNA1F (calcium voltage-gated channel subunit alpha1 F)
- LEF1 (lymphoid enhancer binding factor 1)
- SGCG (sarcoglycan gamma)
- GJA1 (gap junction protein alpha 1)
- SLC8A1 (solute carrier family 8 member A1)
- ITGA10 (integrin subunit alpha 10)
- ITGB6 (integrin subunit beta 6)
- CACNG1 (calcium voltage-gated channel auxiliary subunit gamma 1)
- DAG1 (dystroglycan 1)
- ITGA1 (integrin subunit alpha 1)
- CACNG8 (calcium voltage-gated channel auxiliary subunit gamma 8)
- ITGA2 (integrin subunit alpha 2)
- CACNG7 (calcium voltage-gated channel auxiliary subunit gamma 7)
- PKP2 (plakophilin 2)
- EMD (emerin)
- ATP2A2 (ATPase sarcoplasmic/endoplasmic reticulum Ca2+ transporting 2)
- ITGA9 (integrin subunit alpha 9)
- ITGA5 (integrin subunit alpha 5)
- DSC2 (desmocollin 2)
- CACNG4 (calcium voltage-gated channel auxiliary subunit gamma 4)
- CACNG3 (calcium voltage-gated channel auxiliary subunit gamma 3)
- CTNNA1 (catenin alpha 1)
- CDH2 (cadherin 2)
- CTNNA3 (catenin alpha 3)
- CACNA1S (calcium voltage-gated channel subunit alpha1 S)
- ITGB7 (integrin subunit beta 7)
- SGCA (sarcoglycan alpha)
- ACTN3 (actinin alpha 3)
- ITGB3 (integrin subunit beta 3)
- ITGA3 (integrin subunit alpha 3)
- SGCB (sarcoglycan beta)
- RYR2 (ryanodine receptor 2)
- DES (desmin)
- CTNNB1 (catenin beta 1)
- ITGA4 (integrin subunit alpha 4)
- ITGAV (integrin subunit alpha V)
- ITGB5 (integrin subunit beta 5)
- TCF7L2 (transcription factor 7 like 2)
- LMNA (lamin A/C)
- ITGA8 (integrin subunit alpha 8)
- CACNG5 (calcium voltage-gated channel auxiliary subunit gamma 5)
- TCF7 (transcription factor 7)
- DSG2 (desmoglein 2)
- CACNA1D (calcium voltage-gated channel subunit alpha1 D)
- ACTN2 (actinin alpha 2)
- ACTN1 (actinin alpha 1)
- TCF7L1 (transcription factor 7 like 1)
- ITGA6 (integrin subunit alpha 6)
- CACNB1 (calcium voltage-gated channel auxiliary subunit beta 1)
- ITGA7 (integrin subunit alpha 7)
- CACNA2D2 (calcium voltage-gated channel auxiliary subunit alpha2delta 2)
- ITGA2B (integrin subunit alpha 2b)
- CTNNA2 (catenin alpha 2)
- ITGB1 (integrin subunit beta 1)
- SGCD (sarcoglycan delta)
- DMD (dystrophin)
- ACTN4 (actinin alpha 4)
- CACNA1C (calcium voltage-gated channel subunit alpha1 C)
- CACNB3 (calcium voltage-gated channel auxiliary subunit beta 3)
- ACTB (actin beta)
- CACNG6 (calcium voltage-gated channel auxiliary subunit gamma 6)
- CACNA2D1 (calcium voltage-gated channel auxiliary subunit alpha2delta 1)
- ITGB8 (integrin subunit beta 8)
- CACNB4 (calcium voltage-gated channel auxiliary subunit beta 4)
